Organism: Drosophila melanogaster
Source: FlyEnrichr library GO Biological Process 2018
Set type: genes annotated to a Gene Ontology biological process

Genes (17):
Sema2a Drl-2 dsh drl Wnt5 Wnt4 Sema1a Lsp2 Sulf1 beat-IIIc Glt Sema2b CG6867 fz2 Tl Sema1b Sema5c

Set: negative chemotaxis (GO:0050919)
